Gene set: MP_ABNORMAL_HYPODERMIS_FAT_LAYER_MORPHOLOGY
Species: Mus musculus
Database: MSigDB 2026.2.Mm, Mammalian Phenotype Ontology
Description: any structural anomaly of the superficial portion of the subcutaneous tissue which is specialized for fat storage
Exact source: MP:0011156

Members (129):
Acacb Adamts17 Agpat2 Aktip Aldh18a1 Alkal2 Angptl2 Ap1s2 Arhgap1 Arhgap5 Arv1 Atm B4galt1 Bag3 Bmal1 Brca1 Bscl2 Bub1b C1qtnf1 Cacna1c Cav1 Cby1 Ccdc3 Ccdc92 Cdkal1
Chd2 Cidec Cisd2 Cnot3 Cnot6l Col5a3 Csf2 Dgat2 Dguok Dhcr24 Dsg3 Dsg4 Ebf1 Efemp1 Ercc1 Ewsr1 Fabp5 Fbn1 Fmo5 Gabbr1 Gatm Gcgr Gip Gucy2c Hat1
Hells Hnf1a Hsd11b1 Igf2bp2 Ikbkg Ins2 Insig1 Itprid2 Kcnj11 Kl Krt71 Lbr Lef1 Lepr Leprot Lipa Lipe Lmna Lncpint Lpo Lypd3 Lztfl1 Maf1 Mapk8 Mbd5
Mcoln1 Mir378a Mpv17 Mpzl3 Mtfmt Naxd Ninj2 Osmr Pdyn Pgf Phf2 Pik3r1 Pkp1 Plin1 Plin2 Pnliprp1 Pnpla7 Polg Pon3 Pou3f2 Ppa1 Ppard Pparg Prlh Prmt3
Psmb10 Ptpn11 Pycr2 Rassf9 Rln3 Rps9 Samd4 Serpine1 Sertad2 Sh3kbp1 Sh3pxd2b Sik3 Sirt6 Sirt7 Smtn Snrk Sqstm1 Sra1 Steap4 Stim1 Terf2ip Tgfb1 Tk2 Trp53 Trpv1
Twist2 Zfp36 Zfp469 Zmpste24
